# prenylated protein catabolic process

Organism: Dictyostelium discoideum
Source: Gene Ontology annotations
Aspect: biological process
Evidence codes: IBA biological aspect of ancestor

The chemical reactions and pathways resulting in the breakdown of prenylated proteins.

Genes annotated directly (1):
- DDB_G0287201 (hypothetical protein): involved in, IBA

Identifier: GO:0030327
Synonyms: prenylated protein breakdown; prenylated protein catabolism; prenylated protein degradation
Parent terms: is a modification-dependent protein catabolic process
